Organism: Homo sapiens
Source: Enrichr library COMPARTMENTS Curated 2025
Set type: proteins located in a subcellular compartment
Resource: https://compartments.jensenlab.org/Search

Genes (14):
BCAS4 BLOC1S1 BLOC1S2 BLOC1S3 BLOC1S4 BLOC1S5 BLOC1S6 DTNBP1 HPS1 HPS3 HPS4 HPS5 HPS6 SNAPIN

Set: BLOC COMPLEX
